DEAF1 (DEAF1 transcription factor)
Homo sapiens, ChEA3 tissue library, ovary

Content: genes co-expressed with the factor in samples of this tissue

Co-expressed genes (300):
ZNF415P1, RABL2A, SERINC4, KAT2A, NPIPA8, RP11-293A21.2, ACBD4, SEC14L5, AC003002.6, SNX18P3, MTND2P12, GAB3, GLRA3, OR52X1P, RPL13P4, AC004893.10, TUBGCP5, EEF1A1P22, MAST1, MTCO3P22, DPH3P2, CTD-3035D6.1, ZNF807P, RP11-416N13.1, RPS27AP2,
RALGAPA2, MUC6, KCNQ5, PABPC1L2B, FEM1AP4, GS1-44D20.1, MYCT1, RP11-274J7.3, NANOGNBP3, PAIP1P1, RP5-827C21.1, DOCK11P1, RPS8P3, RPS20P24, CTD-2014B16.2, SLC35G4, POU6F1, HRNR, RP4-575N6.2, PDE4DIPP4, NOL12, DHX9P1, MKRN5P, SUCLG2P2, FTH1P23,
ZNF326, PODNL1, FANCE, MIOX, RP11-506B6.7, ATXN1, SPDYE9, DDX31, FOXI3, DALRD3, ADAM21P1, PECR, RP11-176H8.1, PDE4A, RP11-388M20.7, CRYGN, CTD-2540L5.9, RP11-211N8.3, RP11-849H4.2, RP11-390P2.2, SETP4, RPL23AP36, RP11-578F21.3, RALGAPA1P1, CTD-2521M24.4,
FKBP14, KRT18P31, EEF1A1P15, CFAP46, AC008746.5, NPIPA5, BBS1, LAGE3P1, CHEK1, CIRBP, GFRA2, TPST1, MTMR14, HNRNPA1P14, KIF19, TTC29, PGAM4, LRIG2, HSP90AB3P, AC096579.13, NPM1P26, KLF17P1, DUOX1, EEPD1, P2RX3,
SUZ12P1, GAPDHP46, RP11-390M11.1, RPL7P41, METTL5, SS18L1, RBM47, TMEM256-PLSCR3, ANKRD13C, PIK3C2B, MAP3K6, GS1-124K5.12, CALML4, CYP7B1, SHC3, FDPSP7, TM4SF20, RP11-92K2.2, TBC1D3JP, FBXO15, PLXNA2, KRT8P50, PTDSS1, XRRA1, CMKLR1,
EXOC3, KIAA1755, ZNF555, RNF122, DOK2, SPDYE11, KRTAP5-7, FAN1, AF011889.5, RPL5P4, GTF3C2, XKR9, MZF1, EEF1A1P3, HOGA1, POLR3D, GAPDHP40, PAEP, CBX7, RPS6P25, CANT1, RP11-448N11.3, RP6-166C19.22, AC004866.1, RP11-790L1.3,
RP11-390C19.1, CTD-2230M5.1, RP11-429G17.2, RP13-34L8.8, RP11-1437A8.2, RP11-443C10.3, AC087651.1, XXBAC-BCX105G6.11, RP4-668E10.2, CYP3A54P, YWHAEP2, CTD-2057D4.2, AC087651.2, RP5-1014O16.10, LCE3B, CH17-184J24.3, CH17-184J24.4, CH17-220P3.1, CH17-220P3.2, CH17-220P3.3, XKRY, XKRYP7, RP1-66C13.1, IGHD2OR15-2A, IGHD2OR15-2B,
DLGAP5P1, RBMY2WP, CU104787.1, RP6-166C19.12, RP6-166C19.13, RP6-166C19.15, RP6-166C19.19, RP6-166C19.21, REREP1Y, AL645922.1, CR753845.1, NMTRS-TGA3-1, AC005042.1, AC006335.10, AC006335.6, AC006366.3, AC006445.1, AC006499.9, AC007274.2, AC007322.1, AC007322.3, AC007322.5, AC007322.7, AC007742.3, AC007967.2,
AC007967.3, AC007967.4, AC008622.1, AC008641.1, AC009491.2, AC009947.2, AC009947.5, AC010086.1, AC010086.5, AC010141.1, AC010141.4, AC010141.6, AC010141.8, AC010154.2, AC011380.1, AC012363.1, AC015818.6, AC016734.1, AC016991.1, AC018902.1, AC022210.1, AC023274.4, AC026449.1, AC055866.1, AC063956.1,
AC063956.2, AC069499.1, AC073130.2, AC091304.1, AC098784.1, AC104581.1, AC105009.1, AL049872.1, AL135842.1, AL138751.1, AL158839.1, AL162426.1, AL356135.1, AP001888.1, ARL2BPP10, BPY2DP, CASKP1, CDY1, CDY10P, CDY11P, CDY12P, CDY13P, CDY14P, CDY15P, CDY17P,
CDY18P, CDY19P, CDY1B, CDY20P, CDY22P, CDY23P, CDY2B, CDY5P, CDY6P, CDY7P, CDY8P, CDY9P, CLUHP2, CT476828.1, CT476828.10, CT476828.12, CT476828.13, CT476828.14, CT476828.15, CT476828.16, CT476828.17, CT476828.18, CT476828.19, CT476828.2, CT476828.23,
CT476828.24, CT476828.25, CT476828.3, CT476828.4, CT476828.6, CT476828.7, CT476828.8, CT476828.9, CTB-147N14.7, CTD-2031P19.4, DNAJC19P2, DUX4L1, DUX4L12, DUX4L2, DUX4L3, DBET, DUX4L5, DUX4L6, FAM197Y1P, GAPDHP17, GPM6BP1, GPM6BP2, GPR143YP, GS1-388B5.8, GU182339.6
